ICHAD syndrome
Homo sapiens, Alliance of Genome Resources disease annotations

An immune system disease characterized by onset of immunodysregulation, craniofacial anomalies, hearing impairment, athelia, and developmental delay soon after birth or in early infancy that has material basis in heterozygous gain-of-function mutation in the IKZF2 gene on chromosome 2q34. Affected individuals have recurrent, mainly respiratory, infections and may have autoimmune features.

Identifier: DOID:0070796
Synonyms: ICHAD; immunodysregulation, craniofacial anomalies, hearing impairment, athelia, and developmental delay
Parent terms: is a autosomal dominant disease; is a immune system disease; is a Amastia; is a Hearing Loss; is a Developmental Disabilities; is a Craniofacial Abnormalities
Evidence codes: IAGP association of genotype and phenotype

Associated genes (1):
- IKZF2 (IKAROS family zinc finger 2): implicated, IAGP
